low-affinity sodium:dicarboxylate symporter activity
Caenorhabditis elegans, Gene Ontology annotations

Enables the transfer of a solute or solutes from one side of a membrane to the other according to the reaction: dicarboxylate(out) + Na+(out) = dicarboxylate(in) + Na+(in). In low-affinity transport the transporter is able to bind the solute only if it is present at very high concentrations.

Identifier: GO:0015361
Synonyms: low affinity sodium:dicarboxylate symporter activity
Parent terms: is a sodium:dicarboxylate symporter activity
Aspect: molecular function
Evidence codes: IDA direct assay

Genes annotated directly (1):
- nac-1 (Sodium-dependent low-affinity dicarboxylate transporter 1): enables, IDA PMID:12480943
